Organism: Homo sapiens
Source: Harmonizome dataset GO Biological Process Annotations 2023
Set type: biological process
Association: gene-biological process associations from curated gene annotations
Measurement: association by literature curation

Genes (128):
AKTIP, ANKFY1, ANKRD27, AP1G1, AP2A1, AP4M1, ARFRP1, ARL1, ASB15, ATG14, BAIAP3, BECN1, BET1L, CCDC91, CLN3, CLN5, CLTC, CLTCL1, CORO7, DCTN1, DENND2A, DENND5A, DOP1B, EEA1, EHD3,
EMP2, EPS15, ERC1, EVI5, FHIP1B, GAK, GBF1, GCC2, GGA1, GOSR1, HEATR5A, HEATR5B, HOOK1, HOOK2, HOOK3, KIF16B, KLHL20, LAMP1, LAPTM5, LMTK2, MAGEL2, MON2, MYO1D, PHETA1, PHETA2,
PIK3C3, PIK3R4, PIKFYVE, PIP4K2A, PLEKHA3, PLEKHJ1, PREPL, PTPN23, PXK, RAB14, RAB29, RAB43, RAB5A, RAB6A, RAB6B, RAB6C, RAB6D, RAB7A, RAB9A, RAB9B, RBSN, RCSD1, RGP1, RHOBTB3, RIC1,
RILP, RNF126, SLC66A2, SNF8, SNX1, SNX16, SNX2, SNX5, SNX6, SORT1, SPAG9, STX10, STX16, STX5, STX6, STX8, SYS1, SYT7, TBC1D10A, TBC1D10B, TBC1D10C, TBC1D17, TBC1D23, TBC1D5, TMEM87A,
TMEM87B, TRIM27, UBE2O, VAMP3, VPS13A, VPS13C, VPS26A, VPS26B, VPS29, VPS35, VPS50, VPS51, VPS52, VPS53, VPS54, VTI1A, VTI1B, WASH2P, WASH3P, WASH4P, WASH6P, WASHC1, WASHC2A, WASHC2C, WDR81,
WDR91, WIPF3, YKT6

Set: cytosolic transport
The directed movement of substances (such as macromolecules, small molecules, ions) into, out of, or within the cytoplasm of a cell. (Gene Ontology, GO_0016482)
Link: http://amigo.geneontology.org/amigo/term/GO_0016482
